Organism: Homo sapiens
Source: MSigDB 2026.2.Hs, GO biological process

Members (12):
EZR, GH1, GHR, GHRH, GHRHR, GHRL, GHSR, PLS1, PPIB, SH3PXD2B, SMO, VIL1

Gene set: GOBP_POSITIVE_REGULATION_OF_MULTICELLULAR_ORGANISM_GROWTH
positive regulation of multicellular organism growth
Exact source: GO:0040018
